Relations of Homo sapiens PORCN in curated interaction databases, through Pathway Commons

PORCN interacts with APOC2 (BioGRID) [PMID 32296183]; APOC4 (IntAct/BioGRID) [PMID 32296183]; CBARP (IntAct/BioGRID) [PMID 32296183]; GRIK5 (BioGRID) [PMID 33961781]; HNRNPL (BioGRID) [PMID 28611215]; WLS (BioGRID) [PMID 34406391]; WNT1 (HPRD) [PMID 10866835]; WNT3A (HPRD) [PMID 10866835]; WNT4 (HPRD) [PMID 10866835]; WNT5B (HPRD) [PMID 10866835]; WNT6 (HPRD) [PMID 10866835]; WNT7B (HPRD) [PMID 10866835].